Gene list: Uniparental disomy of 6
Species: Homo sapiens
Database: Enrichr library Rare Diseases GeneRIF ARCHS4 Predictions
Set type: genes associated with a disease
Resource: https://www.ncbi.nlm.nih.gov/gene/about-generif

Genes (200):
CNOT1, XPO1, TCF3, TCF20, H2AC17, TRIO, SNRNP200, NOP9, BAG6, ACIN1, RPTOR, STRN4, MDN1, DIDO1, H2BC7, H1-3, USP24, LARP1, RP1-34B20.21, UBE2E1, TMEM131, RAVER1, H3C12, CABIN1, SMARCD1,
PRR12, WNK1, H2BC18, CAPRIN1, KPNB1, PRPF8, NSD2, CREBBP, H2BC9, H2BC10, H3C13, H2AC20, YBX1, POLR2A, SP1, GATAD2A, MKI67, KDM2A, ILF3, TAOK2, CDK5RAP2, H2AC18, TLN1, H4C9, SEC16A,
H2BC17, PPP6R1, H2AC4, LRBA, UBR5, DHX9, PRRC2B, HCFC1, STRN, HUWE1, FAM168B, CHD4, MYO9B, SF1, ATXN1L, CPSF7, PANK3, SREBF2, H3C2, PTBP1, ARHGAP35, H4C4, H2AC7, TMPO, H3C11,
NUP98, U2AF2, H2AC16, KIFC1, ABL1, H3C15, NUMA1, HMGXB3, PIP5K1A, DCAF15, H2AC21, PPP4R3A, ATXN2L, SUPT6H, MED13, SRRM2, GTF2I, RAPGEF1, H2AC13, RAB35, H2BC14, MCM2, H4C2, CCAR2, SFPQ,
MTA2, MACF1, EP300, SMG1, FBXL19, DOT1L, EIF4G1, TOPBP1, H3C8, MCM3AP, GNB1, PIK3R6, HECTD4, HNRNPUL1, UGGT1, DYNC1H1, ZNF592, SMG5, KDM3B, CARM1, EIF3B, DDB1, H3C10, H4C5, H2BC5,
KDM5C, SBF1, UPF1, CMTR1, H3C14, H2AC8, KDM2B, SENP3, MED12, RCC2, H4C11, PBX2, SEPTIN9, MED13L, PRRC2A, RNF169, H2AC14, NSD1, ZNF710, POLE, ZNF609, H4C14, KHSRP, DDX17, GAK,
NUP210, NUP205, UBTF, PRKDC, BLTP2, EEF2, TRIP12, HNRNPL, TRAPPC10, H3C7, LMNB2, EP400, GTF3C1, CKAP5, BAZ2A, H2AC12, NUP153, H2BC11, INCENP, PHRF1, H2BC4, TRRAP, H3C3, KDM4B, RBM12,
H2AC11, H3C1, HTT, CAD, ARHGEF2, H1-5, UBR4, GCN1, MTOR, SUGP2, SRCAP, TRIM28, FSCN1, DHX37, HNRNPU, H2BC13, HIRA, LMNB1, ADAR, USP19, H2BC12, NUFIP2, H1-4, AP3D1, UBQLN1
